# fatty acid transmembrane transport

Organism: Homo sapiens
Source: Harmonizome dataset GO Biological Process Annotations 2015
Set type: biological process

The directed movement of fatty acid across a membrane. (Gene Ontology, GO_1902001)

Genes (11):
- ACACA (acetyl-CoA carboxylase alpha)
- ACACB (acetyl-CoA carboxylase beta)
- CD36 (CD36 molecule (CD36 blood group))
- CPT1A (carnitine palmitoyltransferase 1A)
- CPT1B (carnitine palmitoyltransferase 1B)
- CPT2 (carnitine palmitoyltransferase 2)
- PRKAA2 (protein kinase AMP-activated catalytic subunit alpha 2)
- PRKAB2 (protein kinase AMP-activated non-catalytic subunit beta 2)
- PRKAG2 (protein kinase AMP-activated non-catalytic subunit gamma 2)
- SLC25A20 (solute carrier family 25 member 20)
- SLC27A5 (solute carrier family 27 member 5)

Link: http://amigo.geneontology.org/amigo/term/GO:1902001
